# phospholipid scramblase activity

Organism: Candida parapsilosis CDC317
Source: Gene Ontology annotations
Aspect: molecular function
Evidence codes: IEA electronic annotation

Catalysis of the movement of phospholipids from one membrane bilayer leaflet to the other, by an ATP-independent mechanism.

Genes annotated directly (1):
- CPAR2_100890 (uncharacterized protein): enables, IEA

Identifier: GO:0017128
Parent terms: is a intramembrane lipid carrier activity
